# tRNA processing (GO:0008033)

Organism: Caenorhabditis elegans
Source: WormEnrichr library GO Biological Process 2018
Set type: genes annotated to a Gene Ontology biological process

Genes (12):
- popl-1 (Ribonucleases P/MRP protein subunit popl-1)
- aars-2 (Alanine--tRNA ligase, cytoplasmic)
- thum-1 (THUMP domain-containing protein)
- aars-1 (Alanine--tRNA ligase, mitochondrial)
- clpf-1 (Clp1 C-terminal domain-containing protein;Protein clpf-1)
- popl-7 (Protein kish)
- gro-1 (C2H2-type domain-containing protein)
- JC8.4 (CMP/dCMP-type deaminase domain-containing protein)
- H35B03.2 (Ribonuclease P protein subunit p30)
- metl-1 (tRNA (guanine-N(7)-)-methyltransferase)
- coa-6 (Cytochrome c oxidase assembly factor 6 homolog;PRORP domain-containing protein)
- arch-1 (Protein archease-like)
